mosaic variegated aneuploidy syndrome 2
Homo sapiens, Rat Genome Database disease ontology annotations

A mosaic variegated aneuploidy syndrome that is characterized by slowly before and after birth and typically normal head size and that has material basis in homozygous or compound heterozygous mutation in the CEP57 gene on chromosome 11q21.

Identifier: DOID:0080142
Synonyms: CEP57-RELATED CONDITION; MVA2
Parent terms: is a autosomal recessive disease; is a mosaic variegated aneuploidy syndrome
Evidence codes: IAGP association of genotype and phenotype

Genes annotated directly (1):
- CEP57 (centrosomal protein 57): IAGP from OMIM; IAGP from ClinVar PMID:16199547; IAGP from ClinVar PMID:17576681; 3 more
